# BEAF-32 (Boundary element-associated factor of 32kD) (part 2 of 2)

Organism: Drosophila melanogaster
Source: UniBind robust binding sites
Method: ChIP-seq peaks with a well-placed motif match, within 500 bases of a transcription start site

Genes with a site, most supported first, continued:
CG4045, pn, asRNA:CR44690, sgg, Mnt, Parg, Tip60, tyf, CG15930, Sas10, Tre1, rux, MCTS1, CG3224, Ctr1A, CG3184, Cht11, CG1677, NELF-B, CG12155, Tom40, orion, asRNA:CR45620, fs(1)h, mys,
otu, CG33181, Lim1, CG6999, mei-P26, flw, sbr, Pgls, Spase25, wisp, Tango4, CG1998, Set2, Dus2, Fbxl4, CCT6, CG8944, jockey2{}141, CG32576, caz, SWIP, CG5004, Fim, CG5445, CG8142,
Ucp4A, CG7772, Vps4, CG32547, asRNA:CR45714, Hou, CG7556, CG7453, CG8034, Naa15-16, mRpS14, Abcd3, CG17065, CG15456, mal, CG11710, CG1695, DIP1, G{}239, baggins{}2607, CG14621, mio, CG15386, CG42371, Rab5,
Axud1, Ptpa, CG9662, for, cutlet, CG15443, Paris, His3.3A, CG14036, cl, CG7382, eIF4A, CG9536, Tsp, Brd7-9, Pp2A-29B, CG31898, Acer, Gdi, GlcAT-S, Ndf, Ror, GATAd, TBC1D16, holn1,
Vha16-5, CG12299, CG6495, aub, Ge-1, Rab3-GAP, mTor, Vha68-1, THG, Rnmt, fws, Lamtor3, CG10602, CdGAPr, CG10466, pr, neb, mRpS18B, CG2493, INE-1{}4911, INE-1{}6139, INE-1{}3153, INE-1{}3164, S{}588, Doc{}590,
INE-1{}2831, 1360{}2541, COX4L, INE-1{}5796, Ars2, nito, CG8726, GstT1, lncRNA:CR44285, CG30001, Prosalpha7, CG1671, Cdc2rk, CG12920, san, Dera, Nacalpha, mEFTu1, BEAF-32, asRNA:CR42254, Hmgs, RpL18A, MESR4, mRpS28, CG5323,
CG10062, EloC, Isha, hng1, eEFSec, Acox57D-p, CG11474, qkr58E-2, qkr58E-1, eIF6, asRNA:CR45928, ytr, gbb, CG3735, PPP1R15, CG3907, Xxylt, sei, Gpat4, ocm, CG11414, key, CG16896, Tudor-SN, mRpL17,
fwd, CG1233, Cdc5, Rap1, lncRNA:CR44518, UbcE2M, Dhps, Pdxk, Fdx1, Hsp23, CG3408, asRNA:CR45874, Nrx-IV, eIF3l, Pka-C3, GXIVsPLA2, CG9674, blot, CG7341, CG32195, Spc105R, INE-1{}3758, 1360{}4126, AGO3, HB{}1802,
HB{}1803, jockey{}4145, 1360{}6363, hopper2{}4567, mtd, CG14667, hd, I{}5202, POLDIP2, CG14671, CG12746, CG2767, Veneno, CG7963, CG8032, p, p23, ATPsynepsilonL, gammaSnap2, Rbp1, mRpL37, CG31441, CG6962, CG31368, NK7.1,
CG8066, asRNA:CR44095, SIDL, CG12241, Arpc3A, CG43317, Mic26-27, CG5916, Dhfr, asRNA:CR46029, CG14903, alt, CG7655, CG31249, Ssdp, CG7985, Mrm2, CG6015, Fadd, CG45099, CG18596, CG13601, CG33108, Rox8, CG5986,
Golgin84, CG31111, stac, bam, lncRNA:CR44948, CROT, htt, Pkc98E, Slu7, CR31032, Acph-1, CG2003, lncRNA:CR44440, INE-1{}2078, CaMKII, cin, MTPAP, CG4281, asRNA:CR44381, Zw10, Klp3A, dnc, asRNA:CR43614, lncRNA:CR46499, asRNA:CR45525,
CG3823, CG3918, CG42340, CG2258, Gbeta5, sni, Es2, CG15347, Zpr1, CG44532, CG1492, regucalcin, CG4004, pira, Polr3A, hang, Arp2, goe, RSG7, CG4872, CG8326, CG15042, CG15047, Mec2, AP-1-2beta,
unc, CG15445, spen, CG33635, CG11601, colt, HINT1, SerRS, CG17260, Hydr2, CR44003, tRNA:Ser-AGA-2-4, morgue, Elp3, vkg, CR14033, CG31915, HemK1, MICU1, Glyat, Aasdh, Usp14, CG4972, TfIIB, Bug22,
cmet, mRpL13, hook, fok, CG2614, brun, G5{}492, INE-1{}2087, INE-1{}3144, INE-1{}4262, INE-1{}4263, INE-1{}4299, INE-1{}5803, tRNA:Lys-CTT-1-3, 1360{}1727, Tc1-2{}1730, Cyp6u1, Ufsp1, CG1603, INE-1{}3063, cathD, rnh1, drosha, ana2, CG13751,
lncRNA:CR44274, PCB, asRNA:CR44293, CG12341, CG7222, ix, Su(z)2, Gmppa, Gpo1, Diap2, bug, cyp33, GEFmeso, Vps51, par-1, sktl, Xbp1, TAF1C-like, MESK2, CG3732, CG42867, wmd, levy, CG5504, CG3803,
thoc5, CG4049, CG3253, CG4806, MED14, Myo61F, msd1, CG16986, CG8042, Prps, asRNA:CR45121, Cdk8, Akr1B, CG6083, PCID2, sunn, loaf, CG10222, flr, AGO2, Ufsp2, Zn72D, CG7692, Gorab, transib3{}2949,
F{}4636, Snap25, CG40472, cno, Prosbeta7, Pcmt, CG2182, asRNA:CR44093, ECSIT, disp, CG1105, CG1965, Taf7, EMC1, lncRNA:CR44318, CG16734, ATP6AP2, CG6567, CG4511, Tpc1, mRpL40, l(3)neo38, CG5167, CG9922, l(3)L1231,
CG14907, WRNexo, Nup43, Nup58, Ire1, ClpX, TFAM, CG5412, glec, CG31431, CG6656, dnd, CG6678, CG34288, CG34376, VhaAC39-2, CG10214, CG10375, Gdh, lili, CG34150, niki, lncRNA:CR43166, INE-1{}2356, vig2,
TTLL5, CG31510, CG11857, CG6420, ms(3)K81, Rb97D, btz, ALiX, Pglym78, CG11882, zfh1, asRNA:CR45189, Chchd3, INE-1{}5315, Arl4, Zip102B, Slip1, PIP4K, lncRNA:CR45474, CR46417, CG14629, fs(1)K10, kz, dwg, Tlk,
HIP-R, CR33221, HIP, lva, CG3309, Act5C, Miga, CG1440, CG2202, Lsm12a, Aven, CG2540, Tis11, lncRNA:CR33963, lncRNA:CR44619, CG32640, mew, CG15742, comt, CG15747, CG11674, mRpL38, mh, CG6324, CG15643,
FBgn0259195, INE-1{}3529, CG11679, INE-1{}3545, CG3679, if, mRpL22, ninja-Dsim-like{}4222, mei-218, mei-217, Pgant7, Xrcc2, RhoGAP18B, CG8010, CG14200, ksh, asRNA:CR44340, Arp10, meso18E, lncRNA:CR44889, mst, GCS2alpha, INE-1{}2002, Pi3K21B, CG7289,
Eogt, daw, CG17224, CG17264, Mad, Ugt36A1, CG31917, SelT, Tfb5, Oscillin, chic, nop5, CG5973, Cdc14, Megf8, lncRNA:CR44845, ova, CYLD, dgt2, zuc, Ube4B, asRNA:CR44599, Nepl8, CG10600, CG10628,
Dus3, ninja-Dsim-like{}2098, INE-1{}6137, INE-1{}6138, invader1{}2036, gypsy{}6157, RpL5, Nipped-B, INE-1{}5923, 3S18{}2922, lncRNA:CR43256, S{}2522, 1360{}2914, INE-1{}2449, INE-1{}2908, sxc, INE-1{}3155, CG10395, CG10417, lncRNA:CR42646, INE-1{}5059, mle, Rt1b{}710, I{}1667, Vha16-1,
lbm, CG14764, CG2906, uno, Tmem63, CSN7, tRNA:Leu-CAG-1-1, Ggamma1, MrgBP, tsu, Etf-QO, Prosbeta5, dgo, CG42700, mIF3, lncRNA:CR44316, stj, CG18324, chn, EDTP, mthl4, tRNA:Phe-GAA-1-5, tRNA:Phe-GAA-1-4, CG30108, CG34195,
fab1, CG33981, pogo{}843, stau, Spn55B, lolal, CG10914, CG15107, Topors, Fkbp14, YME1L, asrij, Nup214, ReepA, angel, Snap29, CG5554, Taldo, ppk29, Ir60e, CG13585, Mmp1, Gale, CG42553, Psf1,
Sac1, CG2021, mRpL46, TP53INP, mRpL36, ValRS-m, CG3437, RpS9, RasGAP1, twy, CG10907, sowah, Ptp69D, SmD1, Neurl4, saturn, INE-1{}3386, INE-1{}3389, TSG101, CG13380, Ccdc58, Mtr3, CG13248, Polr3E, CG10584,
AsnS, CG12974, pzg, PolH, CG14562, lncRNA:CR43995, mael, BoYb, INE-1{}4123, flea{}5173, ND-MLRQ, mir-4942, FBtr0309730_df_nrg, gypsy12{}1833, INE-1{}5791, F{}5843, lncRNA:CR46252, CG1103, Skp2, INE-1{}5810, INE-1{}5836, Dfd, PIG-H, pyd, Fdh,
Irbp, mgr, sea, fabp, Cyp9f2, CG8461, CG34404, lncRNA:CR45637, lncRNA:CR45638, lncRNA:CR45639, Adsl, l(3)07882, SF1, CG12320, PIG-L, psidin, Trm7-34, Usp8, Fancm, CG31156, mRRF2, mRpL45, Usp12-46, CG7029, rumi,
mask, polybromo, jigr1, plum, asRNA:CR46105, CG2321, CG2006, Jasper, CG1750, spn-F, RpS3A, 1360{}1617, INE-1{}5937, Ephrin, 4E-T, INE-1{}3325, INE-1{}3326, CG11076, ATPsynbeta, Zyx, apolpp, CG42376, east, pcx, CG10802,
Rala, mir-4962, FBtr0309621_df_nrg, FBtr0309622_df_nrg, CG15771, asRNA:CR45528, APC4, CG2889, nocte, Uba5, CG1840, Rab40, CG42258, CkIalpha, rsh, CG11095, gce, asRNA:CR44429, CG9123, CG9240, CG9281, CG15601, Arp6, Paf-AHalpha, mRpS30,
sd, Gbeta13F, MSBP, CG15916, CalpC, Fur2, CG13014, CG8915, Mvb12, Tcs4, CG1812, Stt3A, bves, bbx, lncRNA:CR44222, ush, gNacalpha, CG14341, CG17660, mRpL48, Der-1, CG10874, Elba2, Pgk, CG17221,
cnir, ND-B14.5B, gkt, lncRNA:CR43928, Tps1, Ddr, SA1, Gas41, Cka, Su(var)205, Ssb-c31a, Btk, grk, Trs23, Mtpalpha, INE-1{}6202, CG14937, bru1, lncRNA:CR43356, CG16974, Edem2, Eato, cact, CLIP-190, crc,
Mondo, Cht10, Yeti, CG17683, RNASEK, INE-1{}4337, INE-1{}2877, jockey{}2032, jockey2{}2577, Idefix{}2604, INE-1{}2439, Idefix{}3680, ninja-Dsim-like{}649, vlc, FB{}3429, INE-1{}6216, Fmo-2, lncRNA:CR43611, Dscam1, cos, Dhx15, Tc1{}3157, CG8635, ptc, CAP,
tou, lncRNA:CR43907, Amph, lncRNA:CR45279, shot, Hsc70-5, CG8531, CG12863, snoRNA:Me18S-C1366, Uhg5, fus, asRNA:CR45143, krimp, lncRNA:CR43650, tRNA:Ala-TGC-2-1, cnk, eIF3b, Patronin, eIF3c, CG30109, Sema1b, lncRNA:CR33942, prod, hrg, Kpc2,
rad50, px, CG11362, DCTN3-p24, RabX1, mi, shu, Upf3, CG17658, RpL39, CG4707, CG42360, Lcp9, CG3594, pyx, CG33229, INE-1{}3916, Aprt, Pxn, CG1271, pogo{}916, CG32262, Fit1, LanA, msk,
Arp3, dally, RpS17, CG3434, CG44838, SH3PX1, vsg, CG6709, hay, CG34001, CG42535, CG8003, CG32066, CG32091, Pldn, CG14135, bmm, Tdrd3, Tollo, CG7945, CkIIalpha-i1, nudC, sina, CG34250, U4-U6-60K,
CG7564, lncRNA:CR45393, bora, Oat, tey, Su(var)3-3, Clc, CG43218, ORMDL, Als2, CG11248, CG7458, INE-1{}2152, CG33769, CG33770, RpL10, CkIIalpha, CG40228, Sfxn1-3, PEK, INE-1{}4721, alpha-Est10, CG18747, CG17816, ArgRS-m,
hyx, phu, P58IPK, CG12945, CG8507, sle, CG14715, CG6923, CG43062, Lk6, Pp1-87B, Prosalpha2, CG17327, CG7518, CG44194, CtBP, CG8031, TBC1D5, Spn88Eb, Mau2, CG6654, CG4210, spn-E, ND-23, Pbp45,
CG43102, Cbp20, CG7218, INE-1{}4826, repo, cona, Cortactin, ND-42, Cchl, Rpt2, CG13599, beta-PheRS, ash2, puf, Fur1, Vps33B, CG33494, S{}2773, 1360{}2775, LpR1, CG5500, spn-D, CG34293, CG9743, mod,
PlexB, INE-1{}1943, asRNA:CR44029, INE-1{}3354, CG32017, Vsp37A, Lrpprc2, CG14803, Pex5, CG3939, CG10804, cib, CG15465, rg, Rtel1, pogo{}65, lncRNA:CR44084, RpS14b, alpha-PheRS, CG2129, CG10959, CG12123, CG34323, lncRNA:CR43961, CG4404,
MFS10, betaNACtes3, CG5334, Grx5, CG15027, Dbct, cerv, CG7872, Ranbp16, INE-1{}3547, CG8924, Stim, CG9917, CG32579, Dsp1, AnxB11, CG4768, xmas, Nup35, shop, CG1529, l(1)G0196, CG3436, CG4133, Tango14,
capt, aop, tRNA:Tyr-GTA-1-3, Rrp1, gammaTub23C, snRNA:LU, bowl, Polr1C, Scox, Nepl4, Nse1, chm, RapGAP1, Herp, r2d2, CG8475, CG8460, CG7627, tRNA:Asp-GTC-1-3, tRNA:Asp-GTC-1-2, CG31886, CG13101, tai, CG17855, brwl,
lncRNA:CR44149, Apoltp, INE-1{}5838, INE-1{}5839, Fkbp59, CG31875, me31B, Ced-12, CG5776, spict, Tap42, Gli, CG17996, Polr2J, CG15141, Dif, Pde11, AsnRS, DCTN6-p27, Tep4, Hakai, sick, CG9331, Nhe2, asRNA:CR43809,
CG46307, Dap160, CG8679, CG31626, Hr39, INE-1{}5403, lncRNA:CR43144, CG2225, CG1416, CG31601, CycK, INE-1{}6121, CG40006, 1360{}6345, uex, asRNA:CR45139, CG17883, lncRNA:CR46477, INE-1{}4408, S{}4513, gypsy10{}5203, INE-1{}4426, INE-1{}4429, gypsy10{}5204, CG17528,
transib2{}5064, gypsy12{}2862, mdg3{}5968, Doc2{}2887, INE-1{}5062, Q{}5726, INE-1{}5800, Br140, Incenp, CG11125, Fa2h, lncRNA:CR45320, INE-1{}3052, INE-1{}3053, CG2915, CG14762, kermit, Lpin, lncRNA:CR44068, lncRNA:CR44276, Acsl, CG30349, CCT8, Spt, CG8243,
CG8237, CG18659, Hydr1, lncRNA:CR44284, CG33774, lncRNA:CR45321, Camta, Map60, Hr3, CG46321, dare, CG12384, ths, MCPH1, muskelin, CG33792, TppII, ND-MWFE, Pex13, fl(2)d, Cyp6a8, Flo1, CG30466, CG30091, CG33461,
Zasp52, Mlf, Asph, Ric, Sema2a, CG10764, robl, robls54B, Rab4, HPS4, rdgBbeta, Cth, tapas, otp, asRNA:CR44724, HmgZ, Synj, Rrp4, ItgaPS5, Pde8, DCP1, DNAlig1, bs, Letm1, INE-1{}3392,
CG30428, INE-1{}3462, 1360{}3471, CG17129, aln, Hmbs, CG2211, CG12104, Bgb, Mettl2, oxt, CG13807, Svil, armi, CG46463, PIG-B, CG32263, Gr63a, Lamtor4, Klp64D, Ppat-Dpck, scny, CG9953, asRNA:CR45868, Cpsf6,
CG43078, CG13315, Pfdn2, Noc1, CG33947, Plod, CG10646, vih, Gcn5, ver, CG10973, Vps13D, nebu, Abp1, Spt20, Nprl3, upSET, bbg, INE-1{}3275, comm2, Hip14, PolD1, lncRNA:CR45446, Mbs, roq,
nxf2, Rh4, CG6479, CG13733, qjt, sncRNA:641, CG44005, CG4174, tRNA:Pro-CGG-2-3, not, INE-1{}5166, CG9231, CG9330, Gbeta76C, CG8765, TORIP, CG34116, CG14182, CG5274, ND-39, fng, CG10512, Targ1, Targ2, rgn,
Aef1, barc, Srpk79D, Jhbp6, mir-958, lncRNA:CR43270, FBtr0304338_df_nrg, FBtr0472768_df_nrg, CG14451, 1360{}2673, INE-1{}2726, INE-1{}2746, INE-1{}4001, S2{}1120, alpha-Cat, INE-1{}4070, INE-1{}5808, mdg3{}5851, CG17698, lncRNA:CR45159, CR12460, vtd, Suv3, asRNA:CR45999, CG2604,
Polr2F, HDAC3, Hcs, CG45100, G5A{}5239, Wdr33, Hpr1, CG46303, CG18048, SmD2, snRNA:7SKa, INE-1{}1794, CG10435, lncRNA:CR44330, Ctr1B, DppIII, tRNA:Tyr-GTA-1-6, Kcmf1, Sf3b5, PpD3, CG12948, CG3909, Mical, TAF1B, Invadolysin,
CG6813, CG18764, Blm, CG14722, CG5961, Polr3C, l(3)87Df, CG46280, CG46281, I{}1353, CG31495, CG42726, CG42727, Hibch, pnr, EMC2A, CG3534, Pxt, fray, CG7694, Gos28, Cpsf73, Xrp1, cic, Lrrk,
hdly, Rab1, InR, Gr93a, Rpn9, Hmgcr, TfIIA-S, GluProRS, AP-1sigma, CG18428, Orct2, Bili, Spag1, tRNA:Gln-TTG-1-3, tRNA:Gln-TTG-1-2, Boh1, larp, asRNA:CR46104, CG11837, eIF2D, eIF4H2, PNPase, pasha, Tbca, krz,
asRNA:CR45124, INE-1{}4156, 1360{}1627, G6{}6112, INE-1{}5914, INE-1{}1948, ey, unc-13, CR43361, toy, INE-1{}5262, tw, png, CG14810, INE-1{}5466, CG14811, usp, CG4313, CG3191, rst, CG12535, CG6428, asRNA:CR45481, CG15576, Pdha,
XRCC1, RpL35, jockey{}3023, Mipp2, Nep1, Coq7, FB{}3535, lncRNA:CR45531, ogre, Atg5, Dok, Tbh, lawc, CAH3, rdgA, CG32706, lncRNA:CR45540, ZAP3, dsh, nod, asRNA:CR44962, Chrac-16, lic, Cpr12A, DNAlig4,
CG11164, CG11151, yl, CG33177, lncRNA:CR44662, CG11655, Chsy, CG8128, sun, CG9915, Cyp1, CG34015, eIF4H1, asRNA:CR44053, Chchd2, CG7536, Ada3, RhoGAP16F, CG6891, rictor, et, Cdc42, THADA, CG34332, 1360{}4918,
CG9577, Syx16, INE-1{}5578, R1A1{}6004, Mgstl, copia{}2023, l(2)gl, Pus10, RpLP1, lncRNA:CR46259, Ets21C, Ptth, aru, CG5080, Charon, CG4887, robo2, Nplp4, tRNA:Gln-CTG-2-2, tRNA:Gln-CTG-2-3, dpp, CG15399, CG9641, CG3165, GABPI,
asRNA:CR44147, GramD1B, lncRNA:CR44077, INE-1{}4982, ft, CG15435, mRpL27, HP6, opus{}306, CG3225, mir-4910, FBtr0309739_df_nrg, CG8892, CG34126, CG31650, CG33995, CG44000, CG44001, eIF3h, senju, CG4230, tRNA:Asp-GTC-1-1, tRNA:Asp-GTC-2-1, CG14020, CG14014,
CG34179, CG31637, eya, Trmt6, Ent2, Galt, Spn27A, AkhR, nrv2, tRNA:Arg-CCT-1-1, CG43610, Coprox, sip2, CG5958, BS{}321, Cyp4d21, lncRNA:CR44825, LKRSDH, CG7231, Snoo, pes, CCDC53, poe, Bsg, Mcr,
Piezo, CG7810, CG7806, CG13392, Rcd4, CG43796, CG13088, Sema1a, tRNA:Asp-GTC-1-5, tRNA:Asp-GTC-1-4, PrBP, lncRNA:CR45949, bib, lncRNA:CR13130, SoYb, CG5708, bsk, CG31717, CG34367, Klp31E, Lip4, YL-1, Tmem214, CG43725, AstC,
AstCC, lncRNA:CR45013, lncRNA:CR43314, CG31759, lncRNA:CR42746, IFT43, PICK1, MRP, pogo{}348, F{}349, loqs, bgm, CG32971, lncRNA:CR44729, lncRNA:CR44851, CG43230, esg, lncRNA:CR45353, CG10839, mtgo, CG31807, CR43669, Doc4{}2475, F{}3336, lncRNA:CR45462,
CG7094, Grl36b, JMJD4, ham, tup, lncRNA:CR44740, CG46304, INE-1{}4450, CG10621, lncRNA:CR44741, Swip-1, EMC5, CG31793, CG10492, Top3alpha, CG10337, CG13077, Lar, fs(2)ltoPP43, snRNA:U5:38ABb, INE-1{}4026, asRNA:CR44907, CG10747, 1360{}441, invader4{}1639,
hopper{}4662, invader3{}4734, snoRNA:Psi18S-640d, snoRNA:Psi18S-525g, snoRNA:Psi18S-525f, lncRNA:CR44980, lncRNA:CR45361, cad, vari, lncRNA:CR44056, E2f2, Mpp6, CG8677, baggins{}485, Cr1a{}1622, INE-1{}4064, INE-1{}2236, INE-1{}4114, nrv3, 1360{}4177, I{}490, His3:CG33866, His-Psi:CR33867, pogo{}4759, CG2201,
lncRNA:CR43148, Idefix{}4849, INE-1{}4912, INE-1{}4913, INE-1{}4928, INE-1{}4929, INE-1{}5398, INE-1{}5404, HB{}519, INE-1{}5567, INE-1{}5568, INE-1{}5603, CG10834, S{}532, INE-1{}6123, CG42748, INE-1{}6128, Clamp, lncRNA:CR44809, 1360{}1967, R1A1{}536, lt, CG12567, asRNA:CR46487, lncRNA:CR46481,
Gprk1, Cr1a{}3698, INE-1{}3172, INE-1{}3175, 1360{}2771, CG17486, INE-1{}3204, 1360{}3672, INE-1{}4314, Fw2{}5201, Tom1{}5196, INE-1{}4432, gypsy12{}1911, BS{}5998, accord2{}1996, Cr1a{}6066, Stalker4{}6107, Cr1a{}2558, 1731{}3101, INE-1{}2067, CG3107, INE-1{}2068, INE-1{}2071, INE-1{}2089, diver2{}3047,
INE-1{}2096, INE-1{}2878, INE-1{}2879, X{}624, INE-1{}2435, BS3{}2538, G3{}3043, 412{}3078, gypsy10{}3099, diver2{}2884, G5{}3657, INE-1{}3176, INE-1{}3178, INE-1{}3183, INE-1{}3192, Max{}2940, gypsy12{}2932, Burdock{}3576, INE-1{}3226, F{}3569, INE-1{}3237, Ugt50B3, INE-1{}4282, INE-1{}4315, invader6{}4993,
INE-1{}5124, INE-1{}5125, INE-1{}5126, INE-1{}5128, INE-1{}5146, INE-1{}5148, 1360{}5679, INE-1{}5625, lncRNA:CR44125, Src42A, CG7849, tRNA:Asn-GTT-1-3, tRNA:Asn-GTT-1-2, tRNA:Asn-GTT-1-1, 1360{}709, flea{}2280, invader3{}751, invader1{}2301, invader6{}2304, micropia{}2341, Circe{}753, Zip42C.2, SdhB, CG9447, Tsp42Ee,
Tsp42Ed, INE-1{}3007, Tsp42El, esn, Inos, INE-1{}3059, Coop, asRNA:CR43723, dpa, didum, CG1360, scra, Rdh1, INE-1{}3072, Septin5, Vps28, CG30373, INE-1{}3541, Cyp4e2, mir-986, FBtr0304480_df_nrg, FBtr0472801_df_nrg, RyR, DCTN2-p50, CG8272,
asRNA:CR45924, Pgm2a, Phax, CG34141, prel, CG12926, dila, Orc6, lncRNA:CR45138, INE-1{}1600, asRNA:CR45133, Csgalnact, RNaseZ, CG12909, Galphao, whd, asRNA:CR45135, lola, psq, Mat1, asRNA:CR45136, INE-1{}4261, Cpr47Ec, CG9062, CG13220,
inv, CG9003, tRNA:Met-CAT-1-2, CG13185, cuff, ERp60, eEF1alpha1, ADD1, RnrS, CG34231, CG33626, CG13151, bic, CG3955, AGBE, asRNA:CR45142, CG4630, Dp, Fsn, CG13334, CG13339, CG42806, Ctf4, CG8067, Prosap,
Sdb, RpS23, Snrk, Usp20-33, phyl, PRAS40, mRpL41, CG8079, lncRNA:CR44463, scb, Trpm, Arf6, CR43275, CG30089, cGlr1, INE-1{}5730, Rif1, sli, sotv, CG7747, Atg9, Vha44, RpS15, unc-104, RalGPS,
Psi, eEF1beta, CG6435, CG6429, INE-1{}6208, NT5E-2, UQCR-6.4, CG42239, RhoGAP54D, Dlish, ACOX1, mir-31a, FBtr0304354_df_nrg, FBtr0472750_df_nrg, grh, olf186-M, Pcl, CG5335, Jabba, CG18190, asRNA:CR46485, CG15118, CG15111, ena, cora,
CG11961, CG10051, SdhA, Tbcb, sm, snoRNA:185, jockey{}858, lncRNA:CR46444, CG13868, Bbd, CG13423, CG13428, Obp57e, Fem-1, Act57B, CG33704, CG15657, opus{}865, ASPP, cv-2, PTP-ER, mahj, pirk, PIG-M, NC2alpha,
CG42379, CG42380, CG42381, HmgD, LBR, Tango11, dve, CG42565, tRNA:Ser-TGA-1-1, CG13540, HP1Lcsd, CG34210, apt, Sesn, CG46429, CG13560, CG4882, EbpIII, asRNA:CR45350, yki, gek, nvy, Rpn8, Slik, Ir60b,
ITP, GstE12, NKAIN, 1360{}5042, CG30427, lov, CG34038, INE-1{}3456, CG43149, INE-1{}3892, Gk1, CG13876, thoc7, Dis3l2, E(bx), mthl14, miple1, trh, MED30, Rev1, CkIIalpha-i3, JMJD5, Gr61a, lncRNA:CR45166, ND-ACP,
msd5, CG12091, pns, CG12099, Pex10, CG13917, CG13921, CG1927, sls, CG15822, CG15877, ProRS-m, Snup, CG42304, scramb2, Sk2, CG32276, CG14969, lncRNA:CR45675, CG12605, mas, CG1265, ago, CG1273, CG12493,
Cyt-c1, CG32409, CG32407, CG42269, SP1173, vvl, lncRNA:CR32385, melt, Neos, RpL18, mei-P22, mRpL50, asRNA:CR43470, akirin, CG7506, tRNA:Leu-CAG-1-4, CG7565, RecQ4, ERR, Oseg1, Exo70, Cbl, Unr, ZC3H3, Nelf-E,
RpL14, Cp15, CG5068, Galk, Argk2, Argk1, PGRP-LA, MTF-1, CG42526, LanB2, CG6761, Hez, Adi1, OXA1L, Ufd1, NaPi-III, jockey{}981, lncRNA:CR45250, CG11726, Bmcp, CG14131, CG43064, rols, thoc6, ara,
Sap130, CG32115, lncRNA:CR43652, bru3, CG17364, CtsK1, CG17359, Pex1, Mgat4a, Tsen34, mnd, FucTA, CG6878, lncRNA:CR43247, Toll-6, CG7857, CG7841, mex1, CG33985, CG43248, S{}AGO2[S1008], brm, CG42538, Taf4, CG5151,
CG13073, Agpat4, Gagr, aos, CG13029, CG3764, Polr3G, CG18265, Edc3, Nedd4, lncRNA:CR45165, Vps60, anchor, INE-1{}4495, MED19, Prestin, Wdr92, Cyp12c1, INE-1{}4628, HipHop, Indy, CG18135, Bet1, Gbs-76A, asRNA:CR46048,
cyc, CG7365, INE-1{}5297, polo, INE-1{}5374, CG4074, CG4186, Pex14, CG43072, siz, ICA69, Tbc1d8-9, CG7202, CG7519, CG32445, CG7370, HB{}2180, Csp, H{}2194, CG11404, INE-1{}2209, INE-1{}2622, CG33169, CG11109, Ssl1,
Chro, INE-1{}2710, INE-1{}2752, nrm, INE-1{}3215, Cr1a{}1111, gypsy4{}4423, INE-1{}3358, HB{}1127, Vps11, Rt1b{}1165, INE-1{}4071, micropia{}5745, INE-1{}2325, INE-1{}2338, 1360{}2408, McClintock{}3002, gypsy{}RR50358, MED21, CG12581, INE-1{}3014, abs, Or82a, INE-1{}3649, INE-1{}3663,
INE-1{}3797, CG31525, srl, CG31523, Bari2{}1203, H{}4523, 1360{}4536, INE-1{}4401, INE-1{}4425, INE-1{}4459, BS{}4517, CG14655, INE-1{}5051, INE-1{}5053, Ubc6, INE-1{}5101, S{}1217, Cerk, lncRNA:CR44103, INE-1{}5230, Snm1, CG2931, Rheb, PolZ2, SecS,
asl, plx, CG1077, CG42724, Dmtn, CG9727, Zif, agt, lab, INE-1{}5866, lncRNA:CR45899, lncRNA:CR44933, Dpck, CG10098, Alh, Noc3, CG10053, rn, CG2698, Kmn2, CG3223, CG11052, lncRNA:CR44331, grn, lncRNA:CR44937,
CG8112, CG9839, CG9837, CG16790, sisRNA:CR46357, nmdyn-D7, Mpi, CG9467, CG8526, lncRNA:CR45029, Syn, Nuak, CG6293, jumu, CG31373, Cad86C, CG4570, CG14696, cu, KP78b, KP78a, Exd2, CG5281, CG6908, CG14721,
sad, mthl5, CG4702, GstD11, Sol1, NANS, CG11598, asRNA:CR46018, CG11608, mbo, Men, CG8630, CG15888, CG9813, Droj2, mRpS21, CG9799, Rbp4, omd, kmr, Kots, foxo, MetRS-m, spn-B, CG14851,
CG7987, stumps, CG44094, Juan{}1366, CG45218, CG6236, Tmtc4, Trs33, CG14868, B9d1, obe, GATAe, CG6006, tara, Sulf1, FBgn0038421, CG31279, tRNA:Thr-AGT-1-4, Fntb, CG10405, CG10324, asRNA:PS4, Abd-B, EMC2B, lncRNA:CR45221,
Cr1a{}5739, CG8907, Pxd, cal1, CG5863, tRNA:Pro-TGG-1-3, TyrR, Alg1, cdm, Vha100-2, FBgn0264751, CG31231, Mekk1, nanos, CG11779, Delta, CG6231, 1360{}5722, CG5180, CG10877, H, asRNA:CR44047, Adss, CG15696, tRNA:Thr-CGT-1-2,
tRNA:Thr-CGT-1-1, Rlip, INE-1{}6233, peg, Bdbt, Ddrgk1, aus, pre-mod(mdg4)-AA, pre-mod(mdg4)-O, pre-mod(mdg4)-N, lbe, mir-998, FBtr0304322_df_nrg, FBtr0472814_df_nrg, CG31343, Nha2, CG6726, CG17110, PolE1, CG31145, snRNA:U1:95Cc, lncRNA:CR43285, snRNA:U1:95Ca, Miro, Pisd,
eIF4EHP, CG6204, SMC6, shps, crb, Rrp5, Dis3, REPTOR, tRNA:Asp-GTC-1-12, tRNA:Asp-GTC-3-1, veli, PQBP1, CG11836, danr, RpS27, Nup37, sisRNA:CR46364, CG31098, rha, Idh3g, LpR2, E(spl)mgamma-HLH, CG6073, CG6330, CG14253,
side, CG5611, Mtl, Gp93, CG4884, mIF2, Nepl19, Nepl20, snoRNA:Psi28S-2626, snoRNA:Psi18S-1377b, snoRNA:Psi18S-1377a, cindr, tll, dco, CG11334, lncRNA:CR46119, Rift, RhoGAP100F, INE-1{}5306, INE-1{}4005, lncRNA:CR45556, 1360{}PlexB[1481], INE-1{}4171, 1360{}5308, INE-1{}4672,
1360{}4772, Rad23, INE-1{}5530, CaMKI, INE-1{}5953, INE-1{}5954, INE-1{}5956, INE-1{}5957, INE-1{}5958, 1360{}6091, INE-1{}6007, INE-1{}6116, INE-1{}1903, INE-1{}1904, INE-1{}1906, INE-1{}1939, 1360{}1577, INE-1{}1953, INE-1{}5389, INE-1{}2074, Sox102F, INE-1{}2682, INE-1{}2683, 1360{}2818, INE-1{}2772,
INE-1{}2774, INE-1{}2893, asRNA:CR44030, lncRNA:CR45201, fuss, S{}3488, lncRNA:sphinx, INE-1{}3307, INE-1{}3309, INE-1{}3348, INE-1{}3349, INE-1{}3350, Mpv17, INE-1{}3380, INE-1{}3383, INE-1{}3408, INE-1{}3409, S{}3490, INE-1{}3431, INE-1{}3432, INE-1{}3433, sv, INE-1{}3439, INE-1{}3440, Arf4,
pho, INE-1{}3978, INE-1{}3979, INE-1{}4623, Appl, CG4293, CG3021, CG11638, CG32814, baggins{}11, CG3655, CG14624, br, Mur2B, Vps26, Pgam5, CG14818, Hr4, mir-2496, FBtr0304439_df_nrg, FBtr0304440_df_nrg, Actn, moody, CG4199, asRNA:CR44382,
CG16903, Unc-76, ph-p, D2hgdh, egh, CG3603, ec, CG2930, yin, VhaAC39-1, ctp, HMS-Beagle{}2418, CG15784, pogo{}66, lncRNA:CR45668, Shmt, CG3726, CG12728, CG4766, lncRNA:CR44498, Ca-alpha1T, sqh, dtn, Spt6, ND-B16.6,
kdn, RpL7A, CG3168, nonC, CG15035, CG43138, sn, UbcE2H, CG1575, CG10958, CG15336, ND-75, Corp, CR15345, Trf2, CG12111, INE-1{}4600, CG10962, AP-1gamma, fh, Bap111, t, mgl, lncRNA:CR42767, CG42395,
mdg3{}CG42395[iso-1], LPCAT, nej, lncRNA:CR42657, CG45060, CG43386, ATPsyndelta, CG15306, CG17841, Myo10A, Vago, Klp10A, Ran, Kmn1, Reepl1, rho-4, Amun, CG15739, INE-1{}5979, cac, CG1806, moon, LIMK1, Paics, Coq5,
IP3K2, jockey{}117, GstT4, up, nmdyn-D6, pdgy, hiw, ND-B18, FBgn0259196, CG7860, INE-1{}3531, CG8206, Mvd, mmd, lncRNA:CR45527, Cep164, mir-4958, FBtr0309581_df_nrg, FBtr0309582_df_nrg, disco-r, CG12507, Prosalpha4, kat80, CG9981, SNRPG,
Sap30, Rrp45, CG9132, CG4789, CG4829, wcy, CG43658, CG8289, CG5800, chas, lncRNA:CR45608, CG6290, CG32548, CG42450, CG34330, INE-1{}2021, Vav, CG32533, INE-1{}5632, Rcd-1, e(y)3, Ranbp21, Elys, CG14223, Mer,
pico, Nup205, 3S18{}183, INE-1{}4940, run, lncRNA:CR45059, shakB, Cbs, CG1494, INE-1{}6053, tty, Septin1, INE-1{}6150, gtwin{}230, INE-1{}2004, 1360{}1588, S{}1638, G5{}2532, tilB, CG14615, S2{}249, mariner2{}252, INE-1{}3107, INE-1{}3133, CG12446,
F{}275, F-element{}275, pogo{}6554, CG17162, aurora{}6505, lncRNA:CR40629, FDY, CR41507, CR46150, CR41423
